negative regulation of protein modification process
Homo sapiens, Harmonizome dataset GO Biological Process Annotations 2015

Any process that stops, prevents, or reduces the frequency, rate or extent of the covalent alteration of one or more amino acid residues within a protein. (Gene Ontology, GO_0031400)

Link: http://amigo.geneontology.org/amigo/term/GO:0031400
Set type: biological process

Genes (424):
ABL1, ACER2, ADAR, ADARB1, ADIPOQ, AIDA, AKT1, AKT1S1, ANAPC1, ANAPC10, ANAPC11, ANAPC2, ANAPC4, ANAPC5, ANAPC7, ANGPT1, APC, APOE, ARRB1, ARRB2, ATG14, ATG5, ATG7, ATP2B4, BAG5,
BAK1, BAX, BCOR, BDKRB1, BDKRB2, BMP4, BMP7, BRCA1, BUB1B, BUB3, CACTIN, CAMK2N1, CAMK2N2, CAPN3, CASP3, CAV1, CAV3, CBLC, CCNB1, CD109, CD300A, CDC16, CDC20, CDC23, CDC26,
CDC27, CDK5, CDK5RAP1, CDK5RAP3, CDKN1A, CDKN1B, CDKN1C, CDKN2A, CDKN2B, CDKN2C, CDKN2D, CEBPA, CEP43, CHORDC1, CHP1, CIB1, CISH, CNKSR3, CRIPAK, CRTAP, CRY1, CTBP1, CTDSP1, CTDSP2, CTDSPL,
CTNNB1, DAB2IP, DBNDD2, DDIT4, DEPTOR, DKK1, DMD, DMTN, DNAJA1, DNAJC10, DNAJC3, DNMT1, DNMT3B, DUS2, DUSP1, DUSP10, DUSP14, DUSP16, DUSP18, DUSP19, DUSP2, DUSP21, DUSP22, DUSP26, DUSP3,
DUSP4, DUSP5, DUSP6, DUSP7, DUSP8, DUSP9, DVL1, ENG, ENPP1, EPHA1, ERRFI1, FABP4, FBXO5, FBXO7, FKBP1A, FOXP3, FZR1, G6PD, GADD45A, GADD45B, GADD45G, GBA1, GCLC, GFRA2, GLMN,
GMFB, GMFG, GNAQ, GPD1L, GPS1, GPS2, GREM1, GSK3B, GSTP1, GTPBP4, HEXIM1, HEXIM2, HFE, HHATL, HHEX, HIPK3, HMG20B, HMGCR, HSPB1, HYAL2, IBTK, IFT54, IGBP1, IGF1R, IGFBP3,
IL1B, IL2, IL6, ILK, IMPACT, INCA1, INPP5J, INPP5K, INSM1, IRAK3, ISG15, ITGB1BP1, JARID2, JUN, KAT2B, KDM1A, KDM3A, KDM5A, KIRREL1, KIRREL2, KLF15, LATS1, LATS2, LAX1, LDLRAD4,
LIMK1, LRP5, LRP6, LRRK1, LRRK2, LYN, MACROH2A1, MAD2L1, MAD2L2, MAPK8IP1, MAS1, MBIP, MECP2, MEN1, MICAL1, MLLT1, MLXIPL, MTF2, MVP, MYADM, MYOCD, N4BP1, NCK1, NCK2, NF1,
NF2, NIBAN1, NLRP12, NOC2L, NOG, NPM1, NR2F2, NTF3, NTRK3, NUP62, NXN, OGA, OGT, OTUB1, P3H1, PAK2, PAQR3, PARD3, PARK7, PARP10, PAX5, PAX6, PBK, PBLD, PDCD4,
PDCL3, PDE4D, PDPK1, PELI3, PER2, PHF1, PID1, PKIA, PKIB, PKIG, PLK1, PLPP3, PMEPA1, PML, PPEF2, PPM1E, PPM1F, PPP1R15A, PPP1R16B, PPP1R1A, PPP1R1B, PPP1R1C, PPP2CA, PPP2R1A, PRKAG2,
PRKAR1A, PRKAR1B, PRKAR2A, PRKAR2B, PRKCA, PRKCD, PRKCG, PRKCZ, PRKDC, PRKN, PRKRIP1, PRMT3, PRNP, PRR5L, PSEN1, PSEN2, PSMA1, PSMA2, PSMA3, PSMA4, PSMA5, PSMA6, PSMA7, PSMB1, PSMB10,
PSMB2, PSMB3, PSMB4, PSMB5, PSMB6, PSMB7, PSMB8, PSMB9, PSMC1, PSMC2, PSMC3, PSMC4, PSMC5, PSMC6, PSMD1, PSMD10, PSMD11, PSMD12, PSMD13, PSMD14, PSMD2, PSMD3, PSMD4, PSMD5, PSMD6,
PSMD7, PSMD8, PSMD9, PSME1, PSME2, PSME3, PSMF1, PTEN, PTK6, PTPA, PTPN1, PTPN2, PTPN6, PTPRC, PTPRJ, PYCARD, PYDC1, RABGEF1, RACK1, RASD2, RB1, RGS14, RGS2, RGS3, RGS4,
RPS27A, SAMSN1, SEMA4D, SENP2, SERPINB3, SET, SFN, SFRP1, SFRP2, SFRP5, SH3BP5, SIN3A, SIRT1, SIRT2, SKI, SLIT2, SMAD3, SMAD6, SMAD7, SMPD1, SMYD3, SNCA, SNTA1, SNX25, SNX6,
SOCS1, SOCS2, SOCS3, SOCS4, SOCS5, SOCS6, SOCS7, SORL1, SOX4, SPI1, SPINK1, SPOPL, SPRED1, SPRED2, SPRED3, SPRY1, SPRY2, SPRY4, SRCIN1, STK38, STRAP, SUFU, SUPT6H, SVBP, TAF7,
TAOK3, TARBP2, TARDBP, TESC, TFAP4, TGFB1, THY1, TINF2, TMEM59, TNFAIP3, TP73, TRIB1, TRIB2, TRIB3, TRIM21, TRIM27, TRIM39, TRIP12, TSC2, TWIST1, UBA52, UBASH3B, UBB, UBC, UBE2B,
UBE2C, UBE2D1, UBE2E1, UBR5, UBXN1, UCHL1, UCN, UFL1, USP17L2, USP4, USP44, VPS28, WEE2, WNK1, WNT1, WWTR1, XDH, YWHAB, YWHAE, YWHAG, ZBED3, ZFYVE28, ZGPAT, ZNF675
